# lesional

Organism: Homo sapiens
Source: Harmonizome dataset GeneRIF Biological Term Annotations
Set type: biological term
Association: gene-biological term associations from literature-supported statements describing functions of genes
Measurement: association by literature curation

Genes (91):
ABCC6, ACKR2, AHR, ANG, ANXA1, AURKA, AURKB, B3GAT1, BDNF, BLMH, CAMP, CCL11, CCL17, CCL18, CCL20, CCL22, CCL26, CCL27, CCR3, CCR4, CD163, CXCL1, DDR1, DEFB1, DEFB103B,
DEFB4A, DEPDC5, DNAJA3, DUSP1, EDN1, EDNRA, EDNRB, EGFR, ERBB2, EZH2, FLG, FLT1, FOXO1, FOXP3, GBA1, GHRL, GLI1, HAX1, HLA-DRB1, HMGB1, ICAM1, ICOSLG, IDO1, IFNG, IL12B,
IL13, IL17A, IL18, IL20, IL21, IL22, IL23A, IL27, IL36A, IL36RN, IL6, ITGA1, KITLG, KRT19, KRT7, LTA, MBL2, MIR146A, MVP, MX1, NEWENTRY, NFE2L2, NGFR, POSTN, PTCH1,
S100A4, SERPINE1, SPON1, STAT3, TGFB1, TLR4, TLR9, TNF, TNFRSF1A, TNFRSF1B, TNFRSF4, TNFSF12, TNFSF4, TNIP1, VCAM1, VEGFA
